Organism: Caenorhabditis elegans
Source: WormBase anatomy annotations

Genes expressed here (4):
- cho-1 (High-affinity choline transporter 1): WBPaper00049020
- gpa-15 (Guanine nucleotide-binding protein alpha-15 subunit): uncertain, WBPaper00003465
- ida-1 (Receptor-type tyrosine-protein phosphatase-like ida-1): WBPaper00004433
- unc-17 (Vesicular acetylcholine transporter unc-17): WBPaper00049020

Structure: CA8
Male specific cell in ventral cord, neuron-like but lacks synapses.
Identifier: WBbt:0006853
Parent terms: is a CA neuron
